quinolinate catabolic process
Canis lupus familiaris, Gene Ontology annotations

The chemical reactions and pathways resulting in the breakdown of quinolinate, the anion of quinolinic acid, also known as 2,3-pyridinedicarboxylic acid.

Identifier: GO:0034213
Synonyms: quinolinate breakdown; quinolinate catabolism; quinolinate degradation
Parent terms: is a dicarboxylic acid catabolic process; is a quinolinate metabolic process; is a pyridine-containing compound catabolic process
Aspect: biological process
Evidence codes: IBA biological aspect of ancestor; IEA electronic annotation

Genes annotated directly (1):
- QPRT (quinolinate phosphoribosyltransferase): involved in, IBA; IEA
